Transcription factor: ZNF782 (zinc finger protein 782)
Species: Homo sapiens
Database: ChEA3 tissue library, endocrine glands
Content: genes co-expressed with the factor in samples of this tissue

Co-expressed genes (300):
SCAF8, SMG1, ASH1L, SMG1P3, TET2, KMT2C, SON, KMT2A, KDM6A, PPP6R3, TMPPE, FHIP1A, ARHGAP5, ALMS1, KLHL11, TP53BP1, GAPVD1, OMG, MDN1, ZNF460, CHD8, CEP350, UBE3A, ATP8A2P2, RPAP2,
BRAF, BDP1, ANKRD17, SMG1P1, VPS13B, FER, USP32, ZNF644, REV3L, SLC68A2P, DMXL1, BRWD3, SETX, KANSL1, DDX6, SMAD2, BIRC6, TFPI, SMCHD1, RP11-274B21.1, ERBIN, SPAG9, DYNC1H1, DENND4C, RIF1,
RALGAPA1, NF1, AC008072.1, LCLAT1, TOGARAM1, GPBP1L1, NOTCH2NLA, PLCG2, MON2, CHD2, IQUB, CFAP69, TNKS, INSYN2A, KIAA1328, HECTD2, GOLGA4, XPO4, WAPL, HECTD1, RBM33, NFAT5, FNDC3A, TAS2R3, ZNF721,
RBM15, SMG1P5, ZNF407, DYRK1A, FBXW7, TCF20, RP11-767N6.2, FAM241A, USP24, ZNF484, PCM1, TRRAP, HECTD4, REL, ZNF292, NOTCH2, WDFY3, B4GALNT2, RAPGEF6, POU2F1, JMJD1C, XKR6, UBE4A, NUP98, MFAP3,
FAT4, RP11-164H5.1, KDM4C, REST, TET3, MAP3K4, FRYL, RP11-173A8.2, RAB3GAP2, ZMYM4, USP9X, GREB1L, SYNJ1, MKLN1, MIPOL1, RP11-665C16.1, ADAM20, EEF2, PUM1, USP37, UBR4, SFT2D2, EP300, LARP1B, RANBP2,
LIN54, RP11-1070B7.3, MED13, NOPCHAP1, TULP4, NEDD4, MED13L, DDHD1, PEAK1, CDK13, FAM186B, PALS1, ATP11B, PIK3C2A, MYSM1, PIK3R4, ZNF441, TLK2, DDX18P1, HERC1, CTD-2522E6.4, KRT18P57, ATG2B, RC3H1, BNIP3P42,
BLOC1S6, ZBED6, SLK, HTR1DP1, USP34, GCNT7, ZNF148, ARHGAP12, AF131215.1, ANKHD1, AGFG1, DDX18P5, BRWD1, INO80D, UBN2, CAPN7, INO80, RABGAP1, NUFIP2, TASOR2, CLTC, TYRO3P, ERVW-1, ERCC6, RELL1,
DNAJC3, CCDC186, FCF1P5, AP004289.1, TSC1, RP11-311B14.1, PRSS37, ZKSCAN8, RRAGD, ZNF510, SEC16A, CELF1, ZNF649, DIDO1, RP11-393I2.2, ZNF800, TRPM7, AP000769.1, NUP153, PHF20L1, FAM228B, ASCC3, TAS2R13, SBNO1, TVP23CP1,
RP11-476C8.2, AC092881.1, TAS2R30, INTU, QSER1, DIP2B, PRELID1P3, VPS13D, AC007000.10, TRAPPC10, RP11-474L11.5, GATAD2B, SAMD11P1, RBM27, NRBF2P5, UBXN7, DDX31, PHB1P12, MARCHF7, DIS3, POLA1, BTBD1, TASP1, PPP1R12A, AC006539.3,
LHX4, ZNF654, MORC3, FRK, CDHR5, CREBBP, CYP51A1P3, AC006994.1, CNOT1, SLC25A39P1, ZBTB11, ATXN1L, ZNF808, SNTB2, RP11-420A21.1, RASAL2, RP11-680L20.1, AKAP9, CCDC17, NBPF19, DHX8, FNDC3B, SYNE2, MARK2P8, RNF169,
UHRF2, FASTKD2, RPL17P17, ATE1, PREPL, UBR3, NIPBL, RP11-46A10.6, RP11-124L9.2, ARID1B, CNTRL, CCDC169, CTD-2017C7.3, ASTN2, DOP1A, ATXN1, UGGT2, RELCH, OGA, CPLANE1, SIK3, ATF7IP, ULK4, UTRN, AFTPH,
RLF, HEATR1, PRTG, SLC35F4, RP11-173G21.1, CDK14, RP11-192M23.1, LYST, SFPQ, NONOP2, SP3, ZNF136, CHMP4BP1, TRIP12, GPR52, DPY19L2P1, VPS13A, MYO9A, SKIL, EXOC8, CENPC, LRGUK, FAM204CP, ZNF805, FHIP2A
